# MSapapa

Organism: Caenorhabditis elegans
Source: WormBase anatomy annotations

embryonic cell

Genes expressed here (3):
- elt-6 (Transcription factor elt-6): WBPaper00040986; WBPaper00004833
- egl-18 (Putative transcription factor egl-18): WBPaper00004833
- hlh-2 (Helix-loop-helix protein hlh-2): WBPaper00002826

Genes expressed here: WBPaper00040986 (13):
cdc-5L ceh-41 die-1 eef-1A.1 F21D5.9 lin-26 myrf-2 pal-1 R144.3 saeg-2 sup-37 tbx-8 tbx-9

Identifier: WBbt:0006239
Parent terms: is a embryonic cell
